Organism: Homo sapiens
Source: miEAA, miRTarBase mature

microRNAs (9):
hsa-miR-3130-3p hsa-miR-504-3p hsa-miR-122-5p hsa-miR-6514-5p hsa-miR-6867-5p hsa-miR-574-5p hsa-miR-3177-5p hsa-miR-767-5p hsa-miR-4802-5p

microRNA set: SLITRK3
